oligopeptide transmembrane transporter activity
Rattus norvegicus, Gene Ontology annotations

Enables the transfer of oligopeptides from one side of a membrane to the other. Oligopeptides are molecules that contain a small number (2 to 20) of amino-acid residues connected by peptide linkages.

Identifier: GO:0035673
Parent terms: is a transmembrane transporter activity
Child terms with annotated genes: high-affinity oligopeptide transmembrane transporter activity (1); ABC-type oligopeptide transporter activity (1); tripeptide transmembrane transporter activity (9); dipeptide transmembrane transporter activity (5)
Aspect: molecular function
Evidence codes: IDA direct assay; IEA electronic annotation

Genes annotated directly (3):
- Slc15a1 (solute carrier family 15 member 1): enables, IEA
- Slc15a2 (solute carrier family 15 member 2): enables, IEA
- Slco1b2 (solute carrier organic anion transporter family member 1B2): enables, IDA PMID:11677211

Further genes annotated to more specific terms (11):
- Abcc5 (ATP binding cassette subfamily C member 5)
- Slc25a39 (solute carrier family 25, member 39)
- Slc15a4 (solute carrier family 15 member 4)
- Abcb9 (ATP binding cassette subfamily B member 9)
- Abcc4 (ATP binding cassette subfamily C member 4)
- Slc25a40 (solute carrier family 25, member 40)
- Mfsd1 (major facilitator superfamily domain containing 1)
- Abcc1 (ATP binding cassette subfamily C member 1)
- Gja1 (gap junction protein, alpha 1)
- Slc13a3 (solute carrier family 13 member 3)
- Slc15a3 (solute carrier family 15 member 3)
